# episodic kinesigenic dyskinesia 3

Organism: Homo sapiens
Source: GenCC gene-disease validity submissions

Genes (1):
- TMEM151A (transmembrane protein 151A): moderate (autosomal dominant, Ambry Genetics); strong (autosomal dominant, Labcorp Genetics (formerly Invitae)) PMID:34518509 PMID:34711800

Identifier: MONDO:0859380
